MP_ABNORMAL_HEART_RIGHT_VENTRICLE_WALL_MORPHOLOGY
Mus musculus, MSigDB 2026.2.Mm, Mammalian Phenotype Ontology

any structural anomaly of the cardiac wall of the heart right ventricle

Exact source: MP:0031534

Members (53):
Pkd1 Ltbp4 Abca1 Jun Pdcd1 Lox Vip Nppa Hey2 Sirt1 Phc1 Dnah5 Atp13a3 Ada Chrd Gja1 Mylk3 Mospd3 Ppp1r13l Rxra Sema3a Foxj1 Gucy1a1 Col1a1 Cav1
Adam19 Ap2b1 Sod3 Cacna1c Robo1 Hoxa1 Fbn1 Smad7 Erg Hspb7 Vegfb Gaa Pdgfa Pdlim3 Bmp4 Tnnc1 Dnah11 Lrp2 Aplnr Slit3 Hras Trappc10 Slc6a4 Ndst1 Sos1
Adamts6 Adora2a Dsg2
